# decreased cell density in stationary phase

Organism: Schizosaccharomyces pombe
Source: PomBase single-locus phenotype annotations

A cell population phenotype in which a population reaches stationary phase at, and maintains, a lower cell density than wild type.

Genes whose perturbation gives this phenotype (9):
- ell1 (RNA polymerase II transcription elongation factor Ell1): ell1-354-465 (partial_amino_acid_deletion, Not assayed or wild type, cell growth assay) PMID:29043956; ell1-1-465 (partial_amino_acid_deletion, Not assayed or wild type, cell growth assay) PMID:29043956; ell1delta (deletion, cell growth assay) PMID:29043956; 2 more
- cdc2 (cyclin-dependent protein kinase Cdk1/Cdc2): cdc2-L7 (amino_acid_mutation, Not assayed or wild type, cell growth assay) PMID:37128864
- gdt1 (GDT1-like protein): gdt1delta (deletion, cell growth assay) PMID:42742843
- pac2 (cAMP-independent regulatory protein Pac2): pac2delta (deletion, cell growth assay) PMID:8536311
- tor1 (TORC2 serine/threonine protein kinase Tor1): tor1delta (deletion, cell growth assay) PMID:11096119
- lcf2 (long-chain-fatty-acid-CoA ligase): lcf2delta (deletion, cell growth assay) PMID:18071249
- pmr1 (P-type calcium transport ATPase Pmr1): pmr1delta (deletion, cell growth assay) PMID:42742843
- gdt2 (GDT1-like protein): gdt2delta (deletion, cell growth assay) PMID:42742843
- alg6 (glucosyltransferase Alg6): alg6delta (deletion, cell growth assay) PMID:9813085

Identifier: FYPO:0001187
Synonyms: reduced cell density in stationary phase
Parent terms: is a cell population phenotype; is a abnormal phenotype
